Organism: Homo sapiens
Source: ChEA3 tissue library, ovary
Content: genes co-expressed with the factor in samples of this tissue

Co-expressed genes (300):
CTD-2272G21.2 FAM90A25P MRM3P2 BMS1P21 IL6RP1 SFT2D3 OR2AL1P RPL7P34 CYCSP4 SPATA8 OR5BE1P BCL9P1 CENPCP1 DPRXP5 ADAM12 AC226150.3 RP11-421K23.1 CTSLP8 RP11-11A5.1 RP11-1180F24.1 AC007560.1 SLC25A51P1 ADAMTS8 C16orf82 RP11-244J10.1
RP11-297B17.2 MTCO1P31 RP4-597J3.1 KRT17P5 NUCKS1P1 RP11-269G24.8 DNAAF6 IL36A TRBV10-3 RP1-261D10.1 FCF1P1 RPL7P24 OR4F16 OR4F29 HMGB1P11 YWHAZP3 CISD1P1 AKR1B1P6 RPL7P60 ATP5MGL KLF18 QTRT1P1 RP11-417N10.3 SOFU1 RRAGD
HEYL RP11-44F21.4 LMOD3 RP11-136F16.2 KRT8P6 ARF4P1 ANKRD26P3 IFNA20P RP11-552J9.14 FLACC1 CTD-2547E10.6 HHATL RP11-496H15.2 SLC6A18 RPL26P30 RP11-126O22.4 DDX55P1 ART3 SRD5A3P1 UMAD1 CTD-2061E19.1 THRAP3P1 RP11-315D13.1 RP11-578F21.1 RP11-73M18.11
RP6-159A1.2 ASB18 GNA14 MGC2752 SNX20 RP11-548K12.5 RPS20P35 GAPDHP33 CDH12P4 SLC24A5 RP11-760D2.7 RP11-5N19.3 NCBP3 MYOG MRPS11 RP11-57K17.1 RP11-841C19.1 OR4D9 MTCO1P6 KCNV2 RP11-178D12.2 RP11-175B9.3 CDH12P1 CDH12P3 RP11-974F13
XCR1 S100Z AP000705.8 GPRASP1 ZNF826P LGMNP1 SAMD3 TTC33 IFNK GET1 BDP1P CTD-2369P2.10 RP13-210D15.8 AC006116.13 CIBAR2 LRCH4 VSTM2A OR9K1P KCTD9P1 SRD5A3 SLC30A3 KAT14 RASA3 AC026369.1 RP4-809F18.1
HSD3BP5 TMOD2 DRC12 SIPA1L3 RP4-814D15.2 POM121L6P SEC31B RP4-730K3.3 MMAA SLC5A2 RIMBP2 TMPRSS2 RWDD4P1 GTF2H4 RP11-813B8.1 RP5-862P8.2 TPRX1 SDR42E1P5 MAGEB18 FAM110A CEACAM19 PRSS35 LRRC37A12P ZNF284 BRINP1
HNRNPA1P7 NIPAL1 LY6G6E RP11-331F4.4 POLR2MP1 RP11-51L5.7 RP11-473O4.1 BEND3P3 RP11-429P3.2 CDH23 RP11-820K3.2 MOGAT3 KLHDC9 CTD-2140B24.4 FAM186B TPD52L3 DSTNP2 FOXRED1 ST8SIA3 YBX3P1 NEB TPT1P12 RP11-434I12.5 KCNA6 IL12B
PCDHGA4 RP11-823P9.3 MRM1 PPM1B MAJIN IL6R IL40 TBCB ALDH8A1 DDX25 ARMC3 C5AR2 CSNK2A3 IGSF21 ACVR1 CCDC120 RPL12P44 ZNF726 ANKEF1 SLC25A41 RP11-578F21.2 GABRA3 AL354828.1 ITSN1 RPL19P20
CD300LG OR5L1 ZDHHC14 ARL2BPP3 GTF2IP8 CDH26 PTX4 ARHGAP17 OGFOD3 RIMS1 UTS2B RAD54L2 RAB1C RBM8B HRH2 ZKSCAN7 RP11-296E7.1 PHF14 SLC14A1 OR11Q1P TNRC6C RP3-449O17.1 CHRNA3 MAGI2 AC125238.3
SBK1 RP11-349A22.2 RP11-30M20.1 PPP6R1 RTBDN RP11-440I14.4 DNM1P30 CEACAM22P PABPC1P13 AC079781.8 SLC25A1P3 AMZ2P1 ABCD1P4 MTCO1P54 RP1-20N18.4 IPPKP1 PSMC1P6 FAM163A NEU2 SHH RABEPKP1 OR4K3 RP11-545A16.3 RP11-74E24.2 RP11-497J7.2
RP11-96L14.8 OR8A2P RP13-395E19.4 PES1P1 RP11-231C18.3 GS1-388B5.4 SPMIP9 RCC2P5 TMEM74B RP11-475I24.7 ZDHHC15 RP11-528A10.1 RPS4XP4 RP11-640N20.6 MTCYBP11 KCNK16 INKA2 NEDD8-MDP1 ZNF830 ANKRD54P1 UBE2QL1 KRT19P3 LMAN1L ABC7-481722F1.1 ACP7
OR6N1 RP4-614C10.5 ASS1P4 OPN1MW RP1-296G17.3 AC017104.4 NLRP4 RP11-529H20.3 FTLP10 IGKV1D-12 BNIP3P20 PSMC1P2 RP11-346E8.1 SLC25A44 MMP19 DLGAP4 DUX4L34 EIF4BP8 SLC18A1 RP11-109P14.2 CACNG2 RP11-435F17.3 RP11-356O24.1 AC004899.3 RP11-347C12.3

Transcription factor: OSR1 (odd-skipped related transcription factor 1)
